Organism: Homo sapiens
Source: Probes & Drugs

Targets (13):
- GLA (galactosidase alpha): biochemical pActivity 4.8
- GAA (alpha glucosidase): biochemical pActivity 4.5
- RAB9A (RAB9A, member RAS oncogene family): biochemical pActivity 5.2
- ALDH1A1 (aldehyde dehydrogenase 1 family member A1): biochemical pActivity 4.55
- CYP1A2 (cytochrome P450 family 1 subfamily A member 2): biochemical pActivity 5.05
- KDM4E (lysine demethylase 4E): biochemical pActivity 4.6
- CYP2C9 (cytochrome P450 family 2 subfamily C member 9): biochemical pActivity 5.4
- MAPT (microtubule associated protein tau): biochemical pActivity 4.7
- CYP2D6 (cytochrome P450 family 2 subfamily D member 6 (gene/pseudogene)): biochemical pActivity 4.65
- NPSR1 (neuropeptide S receptor 1): biochemical pActivity 4.9
- HPGD (15-hydroxyprostaglandin dehydrogenase): biochemical pActivity 4.55
- CYP3A4 (cytochrome P450 family 3 subfamily A member 4): biochemical pActivity 4.9
- CYP2C19 (cytochrome P450 family 2 subfamily C member 19): biochemical pActivity 5.85

Compound: PD229668
